positive regulation of ferroptosis (GO:0160020)
Homo sapiens, miEAA, GO Annotations indirect mature

microRNAs (16):
hsa-miR-192-5p, hsa-miR-1183, hsa-miR-4725-5p, hsa-miR-3148, hsa-miR-1278, hsa-miR-4668-3p, hsa-miR-190a-3p, hsa-miR-4668-5p, hsa-miR-4738-5p, hsa-miR-5011-5p, hsa-miR-215-5p, hsa-miR-383-3p, hsa-miR-766-5p, hsa-miR-193b-3p, hsa-miR-98-5p, hsa-miR-5586-5p
